ankyloglossia
Xenopus tropicalis, Alliance of Genome Resources disease annotations

A tongue disease characterized by an unusually short, thick lingual frenulum, a membrane connecting the underside of the tongue to the floor of the mouth.

Identifier: DOID:0060604
Synonyms: Ankyloglossias; partial ankyloglossia; partial ankyloglossias; tongue tie; tongue ties
Parent terms: is a tongue disease
Evidence codes: IEA electronic annotation

Associated genes (1):
- lgr5 (leucine-rich repeat containing G protein-coupled receptor 5): implicated via orthology, IEA based on Lgr5 (Mmu)
